microRNA set: negative regulation of chondrocyte proliferation (GO:1902731)
Species: Mus musculus
Database: miEAA, GO Annotations indirect mature

microRNAs (13):
mmu-miR-106a-5p, mmu-miR-122-5p, mmu-miR-149-5p, mmu-miR-15a-5p, mmu-miR-17-5p, mmu-miR-20a-5p, mmu-miR-21a-5p, mmu-miR-301b-3p, mmu-miR-3065-5p, mmu-miR-370-3p, mmu-miR-421-3p, mmu-miR-877-3p, mmu-miR-93-5p
